microRNA set: Beta-catenin independent WNT signaling
Species: Homo sapiens
Database: miEAA, miRPathDB Reactome mature

microRNAs (41):
- hsa-miR-152-3p
- hsa-miR-185-5p
- hsa-miR-34a-5p
- hsa-miR-653-5p
- hsa-miR-130a-3p
- hsa-miR-652-3p
- hsa-miR-186-5p
- hsa-miR-331-3p
- hsa-miR-4295
- hsa-miR-224-5p
- hsa-miR-451a
- hsa-miR-3678-3p
- hsa-miR-6816-3p
- hsa-miR-487b-3p
- hsa-miR-6841-3p
- hsa-miR-31-5p
- hsa-miR-651-3p
- hsa-miR-184
- hsa-miR-212-3p
- hsa-miR-382-3p
- hsa-miR-493-3p
- hsa-miR-16-5p
- hsa-miR-454-3p
- hsa-miR-33a-3p
- hsa-miR-324-5p
- hsa-miR-891b
- hsa-miR-301b-3p
- hsa-miR-148a-3p
- hsa-miR-301a-3p
- hsa-miR-34c-3p
- hsa-miR-92a-3p
- hsa-miR-744-5p
- hsa-miR-1287-5p
- hsa-miR-99a-5p
- hsa-miR-585-3p
- hsa-miR-107
- hsa-miR-34b-5p
- hsa-miR-3666
- hsa-miR-130b-3p
- hsa-miR-574-3p
- hsa-miR-8074
